Disease: congenital nonspherocytic hemolytic anemia 8
Species: Homo sapiens
Database: Alliance of Genome Resources disease annotations
Description: A congenital nonspherocytic hemolytic anemia that has material basis in homozygous or compound heterozygous mutation in the UMPH1 gene (NT5C3A) on chromosome 7p14.
Identifier: DOID:0051007
Synonyms: CNSHA8; hemolytic anemia due to P5N deficiency; HEMOLYTIC ANEMIA DUE TO PYRIMIDINE 5' NUCLEOTIDASE DEFICIENCY; Hemolytic Anemia due to Pyrimidine 5-Prime Nucleotidase Deficiency; Hemolytic Anemia due to UMPH1 Deficiency; Hemolytic Anemia due to Uridine 5-Prime Monophosphate Hydrolase Deficiency
Parent terms: is a autosomal recessive disease; is a congenital nonspherocytic hemolytic anemia
Evidence codes: IAGP association of genotype and phenotype

Associated genes (1):
- NT5C3A (5'-nucleotidase, cytosolic IIIA): implicated, IAGP
